Compound: 2-tert-Butyl-4-methylphenol
Species: Homo sapiens
Database: DSigDB
Evidence: PubChem bioassay activity

Targets (3):
- AR (androgen receptor): Potency 30.5756 uM
- CYP19A1 (cytochrome P450 family 19 subfamily A member 1): Potency 15.3241 uM
- VDR (vitamin D receptor): Potency 13.7752 uM
